tympanosclerosis
Saccharomyces cerevisiae S288C, Alliance of Genome Resources disease annotations

The formation of dense connective tissue in the TYMPANIC MEMBRANE that does not necessarily cause or lead to loss of hearing.

Identifier: DOID:1214
Synonyms: intratympanic tympanosclerosis; myringoscleroses; myringosclerosis; tympanic calcification; tympanoscleroses
Parent terms: is a auditory system disease; is a tympanic membrane disease
Evidence codes: IEA electronic annotation

Associated genes (4):
- CTT1 (catalase T): marker via orthology, IEA based on CAT (Hsa)
- NPP2 (nucleotide diphosphatase/phosphodiesterase NPP2): implicated via orthology, IEA based on Enpp1 (Mmu)
- NPP1 (nucleotide diphosphatase/phosphodiesterase NPP1): implicated via orthology, IEA based on Enpp1 (Mmu)
- CTA1 (catalase A): marker via orthology, IEA based on CAT (Hsa)
